# Atrioventricular canal defect

Organism: Homo sapiens
Source: Human Phenotype Ontology gene annotations

A defect of the atrioventricular septum of the heart.

Genes with this phenotype in their diseases (51):
- DEF6 (DEF6 guanine nucleotide exchange factor): immunodeficiency 87 and autoimmunity (OMIM:619573, 1/3)
- BRD4 (bromodomain containing 4): Cornelia de Lange syndrome 6 (OMIM:620568, 1/1)
- EVC (EvC ciliary complex subunit 1): Ellis-Van Creveld syndrome (ORPHA:289, very frequent)
- PRKACB (protein kinase cAMP-activated catalytic subunit beta): Ellis-Van Creveld syndrome (ORPHA:289, very frequent); cardioacrofacial dysplasia 2 (OMIM:619143, 1/4)
- KDM6A (lysine demethylase 6A): Kabuki syndrome 2 (OMIM:300867, occasional)
- DHCR7 (7-dehydrocholesterol reductase): Smith-Lemli-Opitz syndrome (ORPHA:818, frequent)
- NR2F2 (nuclear receptor subfamily 2 group F member 2): congenital heart defects, multiple types, 4 (OMIM:615779, 6/10)
- EHMT1 (euchromatic histone lysine methyltransferase 1): Kleefstra syndrome 1 (OMIM:610253, 1/109)
- TBX5 (T-box transcription factor 5): Holt-Oram syndrome (ORPHA:392, occasional)
- MMP21 (matrix metallopeptidase 21): heterotaxy, visceral, 7, autosomal (OMIM:616749)
- PRKD1 (protein kinase D1): congenital heart defects and ectodermal dysplasia (OMIM:617364, 2/3)
- BRPF1 (bromodomain and PHD finger containing 1): Distal deletion 3p syndrome (ORPHA:1620, frequent)
- SETD5 (SET domain containing 5): Distal deletion 3p syndrome (ORPHA:1620, frequent)
- FBN1 (fibrillin 1): Geleophysic dysplasia (ORPHA:2623, occasional)
- KAT6B (lysine acetyltransferase 6B): Blepharophimosis-intellectual disability syndrome, SBBYS type (ORPHA:3047, frequent)
- BRAF (B-Raf proto-oncogene, serine/threonine kinase): Noonan syndrome with multiple lentigines (ORPHA:500, frequent)
- RBM8A (RNA binding motif protein 8A): thrombocytopenia-absent radius syndrome (OMIM:274000, 1/34)
- PUF60 (poly(U) binding splicing factor 60): Intellectual disability-cardiac anomalies-short stature-joint laxity syndrome (ORPHA:508498, occasional); 8q24.3 microdeletion syndrome (ORPHA:508488, occasional)
- ACVR2B (activin A receptor type 2B): heterotaxy, visceral, 4, autosomal (OMIM:613751, 2/2)
- NEK1 (NIMA related kinase 1): Orofaciodigital syndrome type 2 (ORPHA:2751, occasional)
- DNAH9 (dynein axonemal heavy chain 9): ciliary dyskinesia, primary, 40 (OMIM:618300, 1/5)
- DPYSL5 (dihydropyrimidinase like 5): 3C syndrome (ORPHA:7, frequent)
- PTPN11 (protein tyrosine phosphatase non-receptor type 11): Noonan syndrome with multiple lentigines (ORPHA:500, frequent)
- ADAMTSL2 (ADAMTS like 2): Geleophysic dysplasia (ORPHA:2623, occasional)
- FOXF1 (forkhead box F1): alveolar capillary dysplasia with misalignment of pulmonary veins (OMIM:265380, 6/37); Congenital alveolar capillary dysplasia (ORPHA:210122, occasional)
- TBC1D32 (TBC1 domain family member 32): Alsahan-Harris syndrome (OMIM:621307, 1/7)
- RAF1 (Raf-1 proto-oncogene, serine/threonine kinase): Noonan syndrome with multiple lentigines (ORPHA:500, frequent)
- VPS35L (VPS35 endosomal protein sorting factor like): Ritscher-Schinzel syndrome 3 (OMIM:619135, 1/2); 3C syndrome (ORPHA:7, frequent)
- PRKACA (protein kinase cAMP-activated catalytic subunit alpha): Ellis-Van Creveld syndrome (ORPHA:289, very frequent); cardioacrofacial dysplasia 1 (OMIM:619142)
- CDH2 (cadherin 2): agenesis of corpus callosum, cardiac, ocular, and genital syndrome (OMIM:618929, 2/9)
- IFT56 (intraflagellar transport 56): biliary, renal, neurologic, and skeletal syndrome (OMIM:619534, 1/1)
- ZIC3 (Zic family zinc finger 3): VACTERL association, X-linked, with or without hydrocephalus (OMIM:314390); heterotaxy, visceral, 1, X-linked (OMIM:306955, 1/2)
- LONP1 (lon peptidase 1, mitochondrial): CODAS syndrome (OMIM:600373)
- WBP4 (WW domain binding protein 4): NEURODEVELOPMENTAL DISORDER WITH HYPOTONIA, FEEDING DIFFICULTIES, FACIAL DYSMORPHISM, AND BRAIN ABNORMALITIES (OMIM:620852, 1/8)
- GATA4 (GATA binding protein 4): ventricular septal defect 1 (OMIM:614429, 1/12); atrial septal defect 2 (OMIM:607941, 1/24); 8p23.1 microdeletion syndrome (ORPHA:251071, frequent)
- LTBP3 (latent transforming growth factor beta binding protein 3): Geleophysic dysplasia (ORPHA:2623, occasional)
- GLI3 (GLI family zinc finger 3): Pallister-Hall syndrome (ORPHA:672, occasional)
- FRYL (FRY like transcription coactivator): Pan-Chung-Bellen syndrome (OMIM:621049, 1/14)
- NODAL (nodal growth differentiation factor): heterotaxy, visceral, 5, autosomal (OMIM:270100, 2/14)
- LZTR1 (leucine zipper like post translational regulator 1): Noonan syndrome 2 (OMIM:605275, 1/20)
- CIROZ (ciliated left-right organizer protein containing ZP-N domains): visceral heterotaxy 14 (OMIM:621080, 3/17)
- GLI1 (GLI family zinc finger 1): Ellis-Van Creveld syndrome (ORPHA:289, very frequent)
- RAB34 (RAB34, member RAS oncogene family): orofaciodigital syndrome 20 (OMIM:620718, 2/5)
- DYNC2LI1 (dynein cytoplasmic 2 light intermediate chain 1): Ellis-Van Creveld syndrome (ORPHA:289, very frequent); short-rib thoracic dysplasia 15 with polydactyly (OMIM:617088, 1/3)
- CFC1 (cryptic, EGF-CFC family member 1): heterotaxy, visceral, 2, autosomal (OMIM:605376)
- CCDC32 (coiled-coil domain containing 32): cardiofacioneurodevelopmental syndrome (OMIM:619123, 1/2)
- EVC2 (EvC ciliary complex subunit 2): Ellis-Van Creveld syndrome (ORPHA:289, very frequent)
- SUPT16H (SPT16 homolog, facilitates chromatin remodeling subunit): neurodevelopmental disorder with dysmorphic facies and thin corpus callosum (OMIM:619480, 1/5)
- GATA6 (GATA binding protein 6): atrioventricular septal defect 5 (OMIM:614474, 1/1)
- CCDC22 (CCC complex scaffolding subunit CCDC22): 3C syndrome (ORPHA:7, frequent)
- WASHC5 (WASH complex subunit 5): 3C syndrome (ORPHA:7, frequent)

Further genes annotated to more specific terms (24):
CDC45, CFAP45, CFAP53, CIROP, CRELD1, DAND5, DOHH, FAAP100, GCSH, GDF1, HYLS1, IFT27, INTU, IRX5, JKAMP, NKX2-5, NKX2-6, PKD1L1, PLXND1, POLR1A, SMAD2, TBX1, TRIO, WDPCP

Identifier: HP:0006695
Synonyms: Atrioventricular septal defect; Endocardial cushion defect
Parent terms: is a Abnormal cardiac septum morphology
Child terms with annotated genes: Complete atrioventricular canal defect (21); Partial atrioventricular canal defect (6); Unbalanced atrioventricular canal defect (6)
